Phenotype: regulation of cytochrome-c oxidase activity
Species: Danio rerio
Database: ZFIN single-gene phenotypes, by affected structure or process
Description: Any process that modulates the frequency, rate or extent of cytochrome-c oxidase activity.
Identifier: GO:1904959
Synonyms: regulation of cytochrome c oxidase activity; regulation of NADH cytochrome c oxidase
Parent terms: is a regulation of proton transport; is a regulation of transmembrane transporter activity; is a regulation of oxidoreductase activity
Aspect: biological process

Genes whose perturbation gives this phenotype (1):
- surf1 (SURF1 cytochrome c oxidase assembly factor): (decreased process quality) surf1<cri2/cri2> ZDB-PUB-230217-33; (decreased process quality) surf1<cri1/cri1> ZDB-PUB-230217-33
